Na+/K+ transporting ATPase interacting (NKAIN)
Homo sapiens, HGNC gene groups

References: PMID:17606467.

Identifier: HGNC group 659

Members (4):
NKAIN1, NKAIN2, NKAIN3, NKAIN4
